Relations of Homo sapiens CHRNB2 in curated interaction databases, through Pathway Commons

CHRNB2 interacts with ABCA3 (BioGRID) [PMID 33961781]; ABCC10 (BioGRID) [PMID 33961781]; ABHD14A (BioGRID) [PMID 33961781]; ADCY6 (BioGRID) [PMID 33961781]; ADGRL1 (BioGRID) [PMID 33961781]; ALG9 (BioGRID) [PMID 33961781]; ANO6 (BioGRID) [PMID 33961781]; ASPHD2 (BioGRID) [PMID 33961781]; ATP6AP2 (BioGRID) [PMID 33961781]; B4GALT1 (BioGRID) [PMID 33961781]; B4GALT7 (BioGRID) [PMID 33961781]; BET1 (BioGRID) [PMID 33961781]; BNIP1 (BioGRID) [PMID 33961781]; BSCL2 (BioGRID) [PMID 33961781]; BTN2A2 (BioGRID) [PMID 33961781]; C1GALT1 (BioGRID) [PMID 33961781]; C1QL1 (BioGRID) [PMID 33961781]; C6orf89 (BioGRID) [PMID 33961781]; CANX (BioGRID) [PMID 33961781]; CD9 (BioGRID) [PMID 33961781]; CHRNA2 (HPRD) [PMID 8906617]; CHRNA3 (IntAct/BioGRID) [PMID 8663494, 26801076, 33961781]; CHRNA4 (BIND/IntAct/BioGRID/HPRD) [PMID 12202488, 12527804, 15944128, 26801076, 29720657]; CHRNA5 (IntAct/BioGRID) [PMID 8663494, 33961781]; CHST11 (BioGRID) [PMID 33961781].
CHRNB2 interacts with CHST12 (BioGRID) [PMID 33961781]; CISD2 (BioGRID) [PMID 33961781]; CNNM1 (BioGRID) [PMID 33961781]; CRELD2 (IntAct/HPRD) [PMID 16238698]; CYB5R1 (BioGRID) [PMID 33961781]; DHRS7 (BioGRID) [PMID 33961781]; DIPK1A (BioGRID) [PMID 33961781]; DIPK2A (BioGRID) [PMID 33961781]; DNAJC18 (BioGRID) [PMID 33961781]; DPY19L1 (BioGRID) [PMID 33961781]; DPY19L4 (BioGRID) [PMID 33961781]; DSE (BioGRID) [PMID 33961781]; EIF2AK3 (BioGRID) [PMID 33961781]; ENTPD6 (BioGRID) [PMID 33961781]; ENTPD7 (BioGRID) [PMID 33961781]; ERGIC3 (BioGRID) [PMID 33961781]; EXT1 (BioGRID) [PMID 33961781]; FAM131B (BioGRID) [PMID 33961781]; FDFT1 (BioGRID) [PMID 33961781]; FUT8 (BioGRID) [PMID 33961781]; GLB1L2 (BioGRID) [PMID 33961781]; GOLM1 (BioGRID) [PMID 33961781]; GP1BB (BioGRID) [PMID 33961781]; GRAMD1A (BioGRID) [PMID 33961781]; HMOX1 (BioGRID) [PMID 33961781].
CHRNB2 interacts with HNF4A (BIND) [PMID 14988562]; HS6ST2 (BioGRID) [PMID 33961781]; ICAM4 (BioGRID) [PMID 33961781]; LMF1 (BioGRID) [PMID 33961781]; LMF2 (BioGRID) [PMID 33961781]; LSR (BioGRID) [PMID 33961781]; LYNX1 (IntAct) [PMID 27460145, 27485575]; LYPD6 (IntAct) [PMID 27344019]; MAGT1 (BioGRID) [PMID 33961781]; MAN1A2 (BioGRID) [PMID 33961781]; MFAP3 (BioGRID) [PMID 33961781]; MTARC1 (BioGRID) [PMID 33961781]; NETO1 (BioGRID) [PMID 33961781]; NETO2 (BioGRID) [PMID 33961781]; NOMO1 (BioGRID) [PMID 33961781]; NXPE3 (BioGRID) [PMID 33961781]; OCA2 (BioGRID) [PMID 33961781]; P2RX2 (BioGRID) [PMID 26801076]; PACC1 (BioGRID) [PMID 33961781]; PANX1 (BioGRID) [PMID 33961781]; POM121 (BioGRID) [PMID 33961781]; POM121C (BioGRID) [PMID 33961781]; POMGNT2 (BioGRID) [PMID 33961781]; POMT1 (BioGRID) [PMID 33961781]; POMT2 (BioGRID) [PMID 33961781].
CHRNB2 interacts with PRXL2A (BioGRID) [PMID 33961781]; PXYLP1 (BioGRID) [PMID 33961781]; RGPD2 (BioGRID) [PMID 33961781]; RNF130 (BioGRID) [PMID 33961781]; RTL8C (BioGRID) [PMID 33961781]; SARAF (BioGRID) [PMID 33961781]; SCAP (BioGRID) [PMID 33961781]; SCARF2 (BioGRID) [PMID 33961781]; SEC11C (BioGRID) [PMID 33961781]; SIDT2 (BioGRID) [PMID 33961781]; SOX2 (BioGRID) [PMID 34732716]; SPPL2B (BioGRID) [PMID 33961781]; SPPL3 (BioGRID) [PMID 33961781]; SREBF2 (BioGRID) [PMID 33961781]; ST3GAL6 (BioGRID) [PMID 33961781]; ST6GALNAC3 (BioGRID) [PMID 33961781]; STX18 (BioGRID) [PMID 33961781]; TAF6L (BioGRID) [PMID 33961781]; TMEM106C (BioGRID) [PMID 33961781]; TMEM131 (BioGRID) [PMID 33961781]; TMEM131L (BioGRID) [PMID 33961781]; TMEM231 (BioGRID) [PMID 33961781]; TMEM39B (BioGRID) [PMID 33961781]; TMEM87B (BioGRID) [PMID 33961781]; TMTC3 (BioGRID) [PMID 33961781].
CHRNB2 interacts with TPST2 (BioGRID) [PMID 33961781]; TTC17 (BioGRID) [PMID 33961781]; TUBB8 (BioGRID) [PMID 33961781]; TUSC3 (BioGRID) [PMID 33961781]; UBQLN1 (BioGRID) [PMID 33961781]; VRK2 (BioGRID) [PMID 33961781]; VSNL1 (HPRD) [PMID 12202488]; WNT5A (BioGRID) [PMID 33961781].
CHRNB2 is in a complex with CHRNA4 (CORUM) [PMID 12202488]; VSNL1 (CORUM) [PMID 12202488].